blood vessel endothelial cell proliferation involved in sprouting angiogenesis
Mus musculus, Gene Ontology annotations

The multiplication or reproduction of blood vessel endothelial cells, resulting in the expansion of a cell population contributing to sprouting angiogenesis.

Identifier: GO:0002043
Parent terms: is a endothelial cell proliferation; part of sprouting angiogenesis
Aspect: biological process
Evidence codes: IBA biological aspect of ancestor; IDA direct assay; IEA electronic annotation; IMP mutant phenotype; ISO sequence orthology; ISS sequence or structural similarity

Genes annotated directly (6):
- Bmp4 (bone morphogenetic protein 4): involved in, ISS; IEA; ISO
- Sema5a (sema domain, seven thrombospondin repeats (type 1 and type 1-like), transmembrane domain (TM) and short cytoplasmic domain, (semaphorin) 5A): involved in, IDA PMID:19850054
- Bmper (BMP-binding endothelial regulator): involved in, IEA; ISO
- Nrarp (Notch-regulated ankyrin repeat protein): acts upstream of or within, IMP (occurs in retina blood vessel) PMID:19154719 | involved in, IBA
- Itgb1bp1 (integrin beta 1 binding protein 1): involved in, ISS; IEA; ISO
- Epha2 (Eph receptor A2): acts upstream of or within, IMP PMID:19443703
